# embryonic/larval spiracle

Organism: Drosophila melanogaster
Source: FlyBase phenotype annotations (phenotypic class, or the anatomical structure affected)

Spiracle of the embryo or larva. In the latter, there are 10 pairs of spiracles, but only the most posterior is functional at all larval instars. The anterior spiracle becomes functional at the second larval stage.

Genes whose perturbation gives this phenotype (17):
- Abd-B (Abdominal B): Abd-B<S9> PMID:3449364
- bcd (bicoid): bcd<6> PMID:8951065
- blow (blown fuse): blow<2> (embryonic stage) PMID:29518377
- cact (cactus): cact<16> (maternal effect) PMID:2492966; cact<13> (maternal effect) PMID:2492966
- crb (crumbs): crb<D88-3> PMID:17113384
- Ctr1A (Copper transporter 1A): Ctr1A<25> (maternal effect) PMID:17573340; Ctr1A<25> (third instar larval stage) PMID:17573340
- dome (domeless): dome<G0367>; dome<G0217>; dome<G0009>; 8 more
- e (ebony): e<4> PMID:16588454; e<s> PMID:16588454
- emc (extra macrochaetae): emc<ip15> (embryonic stage) PMID:7956831
- ftz-f1 (ftz transcription factor 1): ftz-f1<RNAi.hs.cCa> PMID:10985382
- lmd (lame duck): lmd<1> (embryonic stage) PMID:29518377
- nkd (naked cuticle): nkd<2> PMID:2570722
- rtv (retroactive): rtv<unspecified> (embryonic stage) PMID:29518377
- scw (screw): scw<unspecified>
- sgg (shaggy): sgg<M11> (germline clone, maternal effect) PMID:2570722; sgg<MA27> (germline clone, maternal effect) PMID:2570722; sgg<10> (germline clone, maternal effect) PMID:2570722
- tsl (torso-like): tsl<00617e8> PMID:8276237
- tyn (trynity): tyn<PG38> (embryonic stage) PMID:29518377; tyn<PG38> (larval stage) PMID:29518377

Further genes annotated to more specific terms (89):
- 14-3-3zeta (14-3-3zeta)
- 3R-66-38 (3R-66-38)
- Abd-B::Dfd
- ali (alice)
- babo (baboon)
- Btk (Bruton tyrosine kinase)
- cic (capicua)
- CrebA (Cyclic-AMP response element binding protein A)
- ct (cut)
- cv-c (crossveinless c)
- cype (cyclope)
- dare (defective in the avoidance of repellents)
- Delta (delta)
- didum (dilute class unconventional myosin)
- dl (dorsal)
- dos (daughter of sevenless)
- dpp (decapentaplegic)
- dsb (debris buster)
- dsh (dishevelled)
- ea (easter)
- ebi (ebi)
- Egfr (Epidermal growth factor receptor)
- ems (empty spiracles)
- enc (encore)
- fand (fandango)
- fs(1)K10 (female sterile (1) K10)
- fs(2)mel3 (female sterile (2) maternal effect lethal 3)
- fs(2)mel7 (female sterile (2) maternal effect lethal 7)
- gbb (glass bottom boat)
- gd (gastrulation-defective)
- gl(1)170-20 (gl(1)170-20)
- gl(2L)210-31 (gl(2L)210-31)
- gl(2L)266-11 (gl(2L)266-11)
- grn (grain)
- hb (hunchback)
- hh (hedgehog)
- hkb (huckebein)
- hop (hopscotch)
- KdelR (KDEL receptor)
- Kr-h1 (Kruppel homolog 1)
- L (Lobe)
- l(2)gl (lethal (2) giant larvae)
- lilli (lilliputian)
- lin (lines)
- Med (Medea)
- Mmp1 (Matrix metalloproteinase 1)
- mod (modulo)
- Myd88 (Myd88)
- nanos (nanos)
- nej (nejire)
- Nmt (N-myristoyl transferase)
- peb (pebbled)
- phyl (phyllopod)
- pll (pelle)
- Polr2B (RNA polymerase II subunit B)
- psq (pipsqueak)
- Raf (Raf oncogene)
- Ras85D (Ras oncogene at 85D)
- Rho1 (Rho1)
- salm (spalt major)
- sax (saxophone)
- sel (seele)
- Ser (Serrate)
- Shc (SHC-adaptor protein)
- shn (schnurri)
- sog (short gastrulation)
- sqd (squid)
- Src64B (Src oncogene at 64B)
- Stat92E (Signal-transducer and activator of transcription protein at 92E)
- tamo (tamo)
- tkv (thickveins)
- tll (tailless)
- tor (torso)
- trh (trachealess)
- trk (trunk)
- ttk (tramtrack)
- ush (u-shaped)
- vri (vrille)
- vvl (ventral veins lacking)
- wek (weckle)
- wg (wingless)
- wol (wollknaeuel)
- X-103-22 (X-103-22)
- X-136-10 (X-136-10)
- X-195-35 (X-195-35)
- X-40-2 (X-40-2)
- X-72-7 (X-72-7)
- X-86-9 (X-86-9)
- zih

Identifier: FBbt:00000406
Synonyms: larval spiracle
Parent terms: is a spiracle; part of larval tracheal system
Child terms with annotated genes: embryonic/larval anterior spiracle (7); embryonic/larval posterior spiracle (97)
